microRNA set: positive regulation of synapse assembly (GO:0051965)
Species: Homo sapiens
Database: miEAA, GO Annotations indirect mature

microRNAs (445):
hsa-let-7c-5p, hsa-miR-1-3p, hsa-miR-1-5p, hsa-miR-100-3p, hsa-miR-101-3p, hsa-miR-103a-2-5p, hsa-miR-10a-3p, hsa-miR-10a-5p, hsa-miR-10b-3p, hsa-miR-122-5p, hsa-miR-1228-3p, hsa-miR-1229-3p, hsa-miR-1233-5p, hsa-miR-1237-3p, hsa-miR-1238-3p, hsa-miR-124-3p, hsa-miR-1246, hsa-miR-1248, hsa-miR-1249-5p, hsa-miR-1250-3p, hsa-miR-1251-3p, hsa-miR-1265, hsa-miR-1273h-5p, hsa-miR-1277-5p, hsa-miR-128-3p,
hsa-miR-1285-3p, hsa-miR-1287-3p, hsa-miR-129-1-3p, hsa-miR-129-2-3p, hsa-miR-129-5p, hsa-miR-130a-3p, hsa-miR-130b-3p, hsa-miR-132-3p, hsa-miR-132-5p, hsa-miR-1321, hsa-miR-1324, hsa-miR-1343-5p, hsa-miR-135a-5p, hsa-miR-141-3p, hsa-miR-142-5p, hsa-miR-144-3p, hsa-miR-145-3p, hsa-miR-145-5p, hsa-miR-1468-3p, hsa-miR-146a-5p, hsa-miR-146b-5p, hsa-miR-147a, hsa-miR-149-3p, hsa-miR-150-5p, hsa-miR-151a-5p,
hsa-miR-153-5p, hsa-miR-1537-5p, hsa-miR-15a-5p, hsa-miR-15b-3p, hsa-miR-15b-5p, hsa-miR-16-1-3p, hsa-miR-16-5p, hsa-miR-17-5p, hsa-miR-182-5p, hsa-miR-185-3p, hsa-miR-185-5p, hsa-miR-188-5p, hsa-miR-190a-3p, hsa-miR-1914-5p, hsa-miR-192-5p, hsa-miR-193b-3p, hsa-miR-194-3p, hsa-miR-195-5p, hsa-miR-196a-5p, hsa-miR-19a-3p, hsa-miR-19a-5p, hsa-miR-19b-1-5p, hsa-miR-19b-2-5p, hsa-miR-19b-3p, hsa-miR-200a-3p,
hsa-miR-200b-3p, hsa-miR-200c-3p, hsa-miR-202-5p, hsa-miR-204-3p, hsa-miR-204-5p, hsa-miR-2052, hsa-miR-206, hsa-miR-20a-5p, hsa-miR-210-3p, hsa-miR-211-3p, hsa-miR-2116-3p, hsa-miR-215-5p, hsa-miR-218-5p, hsa-miR-22-3p, hsa-miR-222-5p, hsa-miR-223-5p, hsa-miR-24-1-5p, hsa-miR-24-3p, hsa-miR-2467-3p, hsa-miR-2467-5p, hsa-miR-2681-3p, hsa-miR-2681-5p, hsa-miR-26b-5p, hsa-miR-29a-5p, hsa-miR-301a-3p,
hsa-miR-301b-3p, hsa-miR-302a-5p, hsa-miR-30a-3p, hsa-miR-30a-5p, hsa-miR-30b-3p, hsa-miR-30c-1-3p, hsa-miR-30c-2-3p, hsa-miR-30d-3p, hsa-miR-30e-3p, hsa-miR-31-3p, hsa-miR-31-5p, hsa-miR-3122, hsa-miR-3124-3p, hsa-miR-3130-3p, hsa-miR-3140-3p, hsa-miR-3150a-3p, hsa-miR-3150b-3p, hsa-miR-3154, hsa-miR-3158-3p, hsa-miR-3160-3p, hsa-miR-3161, hsa-miR-3163, hsa-miR-3175, hsa-miR-3177-5p, hsa-miR-3178,
hsa-miR-3179, hsa-miR-3180, hsa-miR-3180-3p, hsa-miR-3180-5p, hsa-miR-3184-5p, hsa-miR-3187-5p, hsa-miR-3190-3p, hsa-miR-3191-5p, hsa-miR-3196, hsa-miR-3201, hsa-miR-3202, hsa-miR-324-5p, hsa-miR-326, hsa-miR-329-3p, hsa-miR-330-5p, hsa-miR-335-5p, hsa-miR-337-3p, hsa-miR-340-5p, hsa-miR-342-3p, hsa-miR-3613-3p, hsa-miR-3614-5p, hsa-miR-362-3p, hsa-miR-3665, hsa-miR-3666, hsa-miR-3679-3p,
hsa-miR-3685, hsa-miR-3689a-3p, hsa-miR-3689b-3p, hsa-miR-3689c, hsa-miR-3689d, hsa-miR-3691-5p, hsa-miR-3714, hsa-miR-374b-3p, hsa-miR-375-3p, hsa-miR-376b-5p, hsa-miR-376c-5p, hsa-miR-377-3p, hsa-miR-377-5p, hsa-miR-378a-3p, hsa-miR-380-5p, hsa-miR-382-3p, hsa-miR-383-3p, hsa-miR-384, hsa-miR-3911, hsa-miR-3913-3p, hsa-miR-3913-5p, hsa-miR-3922-5p, hsa-miR-3924, hsa-miR-3934-3p, hsa-miR-3937,
hsa-miR-3941, hsa-miR-3942-3p, hsa-miR-3943, hsa-miR-423-5p, hsa-miR-424-5p, hsa-miR-425-5p, hsa-miR-4252, hsa-miR-4257, hsa-miR-4279, hsa-miR-429, hsa-miR-4295, hsa-miR-4306, hsa-miR-4307, hsa-miR-432-5p, hsa-miR-4320, hsa-miR-4422, hsa-miR-4428, hsa-miR-4434, hsa-miR-4446-3p, hsa-miR-4446-5p, hsa-miR-4455, hsa-miR-4457, hsa-miR-4468, hsa-miR-448, hsa-miR-4486,
hsa-miR-4487, hsa-miR-4492, hsa-miR-4498, hsa-miR-4505, hsa-miR-450a-1-3p, hsa-miR-450b-5p, hsa-miR-4510, hsa-miR-4516, hsa-miR-451a, hsa-miR-4524a-5p, hsa-miR-4524b-5p, hsa-miR-4533, hsa-miR-454-3p, hsa-miR-455-3p, hsa-miR-4635, hsa-miR-4639-3p, hsa-miR-4643, hsa-miR-4644, hsa-miR-4646-5p, hsa-miR-4667-5p, hsa-miR-4668-5p, hsa-miR-4685-5p, hsa-miR-4688, hsa-miR-4689, hsa-miR-4700-5p,
hsa-miR-4701-5p, hsa-miR-4705, hsa-miR-4708-3p, hsa-miR-4710, hsa-miR-4711-3p, hsa-miR-4713-5p, hsa-miR-4716-3p, hsa-miR-4722-5p, hsa-miR-4723-5p, hsa-miR-4728-5p, hsa-miR-4731-3p, hsa-miR-4736, hsa-miR-4739, hsa-miR-4747-5p, hsa-miR-4751, hsa-miR-4752, hsa-miR-4755-5p, hsa-miR-4756-5p, hsa-miR-4768-3p, hsa-miR-4779, hsa-miR-4784, hsa-miR-4789-3p, hsa-miR-4789-5p, hsa-miR-4791, hsa-miR-4793-3p,
hsa-miR-4801, hsa-miR-4802-5p, hsa-miR-484, hsa-miR-485-5p, hsa-miR-490-3p, hsa-miR-494-3p, hsa-miR-497-5p, hsa-miR-498-5p, hsa-miR-5001-5p, hsa-miR-5003-3p, hsa-miR-5006-3p, hsa-miR-5007-3p, hsa-miR-5011-5p, hsa-miR-503-5p, hsa-miR-504-3p, hsa-miR-508-5p, hsa-miR-5088-5p, hsa-miR-5093, hsa-miR-510-3p, hsa-miR-5100, hsa-miR-511-3p, hsa-miR-5186, hsa-miR-5187-3p, hsa-miR-5189-5p, hsa-miR-518a-5p,
hsa-miR-518c-5p, hsa-miR-5195-3p, hsa-miR-5196-5p, hsa-miR-5197-5p, hsa-miR-519a-3p, hsa-miR-519b-3p, hsa-miR-519c-3p, hsa-miR-520a-5p, hsa-miR-525-5p, hsa-miR-526b-5p, hsa-miR-527, hsa-miR-532-3p, hsa-miR-539-5p, hsa-miR-548ac, hsa-miR-548aj-5p, hsa-miR-548ao-5p, hsa-miR-548as-3p, hsa-miR-548aw, hsa-miR-548ax, hsa-miR-548bb-3p, hsa-miR-548c-3p, hsa-miR-548d-3p, hsa-miR-548f-5p, hsa-miR-548g-5p, hsa-miR-548h-3p,
hsa-miR-548x-5p, hsa-miR-548z, hsa-miR-551b-5p, hsa-miR-552-5p, hsa-miR-558, hsa-miR-5580-3p, hsa-miR-5583-3p, hsa-miR-5585-5p, hsa-miR-5590-3p, hsa-miR-563, hsa-miR-568, hsa-miR-5696, hsa-miR-5698, hsa-miR-5703, hsa-miR-572, hsa-miR-574-5p, hsa-miR-578, hsa-miR-5787, hsa-miR-579-3p, hsa-miR-588, hsa-miR-599, hsa-miR-603, hsa-miR-605-3p, hsa-miR-6077, hsa-miR-6081,
hsa-miR-6085, hsa-miR-6086, hsa-miR-612, hsa-miR-6127, hsa-miR-6129, hsa-miR-613, hsa-miR-6130, hsa-miR-6133, hsa-miR-6134, hsa-miR-615-5p, hsa-miR-616-5p, hsa-miR-623, hsa-miR-627-3p, hsa-miR-637, hsa-miR-642a-3p, hsa-miR-642b-3p, hsa-miR-644a, hsa-miR-646, hsa-miR-6499-3p, hsa-miR-6500-3p, hsa-miR-6512-3p, hsa-miR-6513-5p, hsa-miR-6514-5p, hsa-miR-6516-5p, hsa-miR-661,
hsa-miR-663b, hsa-miR-664a-3p, hsa-miR-664b-3p, hsa-miR-670-3p, hsa-miR-6720-5p, hsa-miR-6731-5p, hsa-miR-6732-5p, hsa-miR-6743-5p, hsa-miR-6760-5p, hsa-miR-6763-5p, hsa-miR-6764-3p, hsa-miR-6768-3p, hsa-miR-6768-5p, hsa-miR-6770-5p, hsa-miR-6778-5p, hsa-miR-6779-5p, hsa-miR-6780a-5p, hsa-miR-6781-5p, hsa-miR-6785-5p, hsa-miR-6788-5p, hsa-miR-6794-5p, hsa-miR-6797-5p, hsa-miR-6798-5p, hsa-miR-6799-5p, hsa-miR-6808-5p,
hsa-miR-6813-5p, hsa-miR-6814-5p, hsa-miR-6816-5p, hsa-miR-6817-3p, hsa-miR-6818-5p, hsa-miR-6819-3p, hsa-miR-6824-3p, hsa-miR-6825-5p, hsa-miR-6828-5p, hsa-miR-6833-5p, hsa-miR-6835-3p, hsa-miR-6837-5p, hsa-miR-6838-5p, hsa-miR-6840-5p, hsa-miR-6849-3p, hsa-miR-6850-3p, hsa-miR-6851-5p, hsa-miR-6858-5p, hsa-miR-6860, hsa-miR-6866-3p, hsa-miR-6867-5p, hsa-miR-6868-3p, hsa-miR-6870-5p, hsa-miR-6873-3p, hsa-miR-6877-3p,
hsa-miR-6877-5p, hsa-miR-6878-5p, hsa-miR-6883-5p, hsa-miR-6884-5p, hsa-miR-6886-3p, hsa-miR-6888-5p, hsa-miR-6890-5p, hsa-miR-6893-5p, hsa-miR-7106-5p, hsa-miR-7108-5p, hsa-miR-7110-3p, hsa-miR-7111-5p, hsa-miR-7113-5p, hsa-miR-7114-5p, hsa-miR-7150, hsa-miR-7152-5p, hsa-miR-7154-3p, hsa-miR-7155-5p, hsa-miR-762, hsa-miR-765, hsa-miR-766-3p, hsa-miR-767-5p, hsa-miR-7703, hsa-miR-7704, hsa-miR-7851-3p,
hsa-miR-7855-5p, hsa-miR-7974, hsa-miR-7977, hsa-miR-8056, hsa-miR-8064, hsa-miR-8065, hsa-miR-8076, hsa-miR-8085, hsa-miR-8089, hsa-miR-8485, hsa-miR-877-3p, hsa-miR-887-5p, hsa-miR-891b, hsa-miR-92a-3p, hsa-miR-939-3p, hsa-miR-939-5p, hsa-miR-940, hsa-miR-941, hsa-miR-9500, hsa-miR-96-5p
